Organism: Candida tropicalis MYA-3404
Source: Gene Ontology annotations
Aspect: molecular function
Evidence codes: IEA electronic annotation

Genes annotated directly (2):
- CTRG_05704 (uncharacterized protein): enables, IEA
- FPG1 (Fpg1p): enables, IEA

Further genes annotated to more specific terms (3):
CTRG_01837, CTRG_02224, OGG1

GO term: hydrolase activity, hydrolyzing N-glycosyl compounds
Catalysis of the hydrolysis of any N-glycosyl bond.
Identifier: GO:0016799
Parent terms: is a hydrolase activity, acting on glycosyl bonds
Child terms with annotated genes: DNA N-glycosylase activity (4)
